GO term: parathyroid gland development
Species: Homo sapiens
Database: Gene Ontology annotations
Description: The process whose specific outcome is the progression of the parathyroid gland over time, from its formation to the mature structure. The parathyroid gland is an organ specialised for secretion of parathyroid hormone.
Identifier: GO:0060017
Parent terms: is a gland development; part of endocrine system development
Aspect: biological process
Evidence codes: IMP mutant phenotype; ISS sequence or structural similarity

Genes annotated directly (4):
- FOXI3 (forkhead box I3): involved in, ISS
- GCM2 (GCM transcription factor 2): involved in, IMP PMID:15728199; IMP PMID:27745835
- TBX1 (T-box transcription factor 1): involved in, IMP PMID:14585638
- TGFBR1 (transforming growth factor beta receptor 1): involved in, ISS
